GO term: early endosome lumen
Species: Bos taurus
Database: Gene Ontology annotations
Description: The volume enclosed by the membrane of an early endosome.
Identifier: GO:0031905
Parent terms: is a endosome lumen; part of early endosome
Aspect: cellular component
Evidence codes: ISS sequence or structural similarity

Genes annotated directly (1):
- PDLIM4 (PDZ and LIM domain 4): located in, ISS
